# blood

Organism: Homo sapiens
Source: Harmonizome dataset TISSUES Text-mining Tissue Protein Expression Evidence Scores
Set type: tissue
Association: protein-tissue associations from automated text-mining of biomedical literature
Measurement: association by text-mining

1: The fluid that circulates in the heart, arteries, capillaries, and veins of a vertebrate animal carrying nourishment and oxygen to and bringing away waste products from all parts of the body. 2: A comparable fluid of an invertebrate. (BRENDA Tissue and Enzyme Source Ontology, BTO_0000089)

Genes (1649):
CD4, INS, ALB, CRP, REN, TNF, IL2, F2, F3, CD34, IL6, ICAM1, CD79A, IL1B, POMC, CSF2, SERPINC1, MPO, VWF, FOXP3, APOB, HLA-B, SOD2, ITGAM, GCG,
CD19, CD40, ACE, ITGA2B, SELP, IL4, F8, HLA-A, ALPL, LEP, ALPP, ALPG, NPPA, CD86, CAT, CD40LG, IL10, TF, CCL2, PLG, GPX1, APOE, CD5, GPX4, TGFB1,
GPX5, IFNA1, CCR5, GOT1, GOT2, VCAM1, HLA-C, CXCL8, NCAM1, CD80, FN1, TLR4, PRF1, LPA, IGF1, PLAT, FTH1, FTL, IL2RA, CTLA4, APOA1, PTH, CD69, CD38, PPBP,
F7, IL3, SELE, DECR1, PF4, B2M, FASLG, C5AR1, LYZ, HP, BCHE, HPR, KNG1, TLR2, THPO, SELL, THY1, ELANE, IL1A, CCL3, LPL, CD68, MGAM, MMP9, BCR,
LCK, CXCL10, GZMB, HBA2, COG2, TFRC, ITGAL, PRL, HBA1, F5, AVP, AKT1, TRAC, CASP3, TP53, MTHFR, ANXA5, SST, SERPINE1, CD44, IL5, CP, FLT3, B3GAT1, CCR7,
ACP3, CD276, GNRH1, TLR9, G6PD, CSN1S1, CD33, CD27, CXCL12, NOS3, SYK, PROS1, CR1, RNASE3, SCARB1, EDN1, SHBG, CETP, F9, SERPINF2, LTF, CD83, GHRL, CALCA, EPO,
DNAH8, ITGB3, SRC, ITGA4, F12, CD7, LCAT, CSF3, CD36, TTR, HLA-DRB1, STAT3, THBD, JAK2, GGT1, VEGFA, MBP, CXCR3, TNFSF13B, MYD88, GAST, ADA, TSPO, CCR2, TBX21,
PLA2G1B, KLRK1, CRH, IL7R, BCL6, SCARB2, TNFRSF1A, LDLR, GSR, IL17A, CD22, PTGS2, CXCL9, PTPRC, CD1D, NELFCD, BAX, ACHE, ADAMTS13, JUN, PCLAF, GSTA1, GSTA2, CTSG, PIGA,
GSTA3, GSTA4, GUSB, CCL13, PRTN3, TLR7, CYP2D7, CYP2D6, CD58, APOA2, PPARG, PPIG, STAT1, CCL5, MLX, TNFRSF1B, NR3C1, ABCB1, ERVW-1, TAC1, FUT4, BCL2L1, RAG2, PGF, APOC3,
IL1RN, ITGA2, CYP2C19, MB, DNTT, CD63, HSPA4, GATA3, RHD, KLKB1, IL7, BTK, CXCR2, ALAD, IDO1, F2R, TRH, MPL, DPP4, MMP2, CCR3, STAT6, NFKBIA, LYN, HBB,
CYP3A4, ESAM, TFPI, RAG1, TLR3, HBE1, CASP8, CD209, HLA-E, TIMP1, REL, SERPINA6, IL18, LTA, C3, CARD17P, CD59, PPY, TNFSF10, MOG, AICDA, CCK, HSPD1, CXCL1, RHCE,
IGFBP3, EPX, IFNG, ABCA1, CCL4, BGLAP, SLC4A1, AGT, F10, IFNB1, SELPLG, GSTM1, FOS, PTPN11, FCGR1A, PKM, RETN, KLRD1, NPS, VAV1, PON1, AFP, CALM1, HMGB1, GIP,
PROM1, CALM3, CALM2, CD55, KLRC1, PARP1, PAX5, CCND1, HRAS, SEBOX, HMOX1, CCR1, ABL1, TG, NPY, NT5E, CYGB, HBG2, PIK3C2A, INSR, CCL17, ADM, TRIM37, MTOR, KRAS,
PKLR, IL15, NOTCH1, TNNT2, ITGB2, DLL1, APOH, ALOX5, SERPINA1, CCR6, CST3, ABO, IFNA2, CCL21, MIF, IGHV3-30, ICAM3, CD163, KLK3, TNNI3, EDA, FCGR2A, FYN, ITGAE, S100A9,
GSTT1, GSTT4, NFAT5, SULT2A1, LAMP1, NPPB, IL13, ERBB2, BCL2, KLRB1, GLB1, GHRH, CD48, CD247, COX5A, HLA-G, CPB2, EPB41, PMEL, NOS2, KITLG, ASRGL1, STAT4, FLT1, GP6,
SPP1, PPARA, EPOR, CORT, CCL22, RUNX1, KLRA1P, CXCR1, PLAU, CDKN2A, MBTPS1, ATM, MLN, CYP2C9, HK1, VIP, HAMP, ATP12A, CD52, ATP4A, JAK3, ESR1, CD2, CCL19, TNFRSF18,
CXCR4, PTPN3, PCNA, PNP, CCL20, GAPDH, NCR1, KDR, HMGCR, CD79B, GYPE, PTPN12, PTPRD, OAT, TIA1, GC, WT1, ACKR1, FGF2, GZMA, LCN2, CXCR5, TPMT, PLA2G7, MICA,
CCL11, EDNRA, ANK1, CXCL13, SMUG1, MRC1, ACTG1, SERPINB1, CSF1R, CYP2E1, ALK, CD9, IRF4, CD1C, VASP, CYP1A2, GH1, GP1BA, PTGDS, LCP2, PLTP, SERPIND1, MMP1, HPRT1, SAA1,
TSLP, FBL, FCGR2B, BCL2L11, GP9, FPR1, MME, CX3CR1, RAC1, MMD, FCER2, GGT2P, CD70, PTGS1, HBD, TYR, CXCL2, EGFR, MMP8, RAC3, GYPC, CD47, RNASE2, LGALS1, PYY,
FBLL1, NAAA, RNASEH2A, SH2D1A, PTGIR, CTSC, CASP9, COMT, ACTB, VDR, HSP90AA1, CD8B, MYC, TNFRSF11B, MAPK8, APOA5, SCN2A, CD46, SOCS3, MUC1, IRF1, CFH, TCF3, IGFBP1, CEACAM8,
TNFSF9, S100A8, MRAP, NPR1, GUCY2C, CIITA, TAL1, CXCL5, LPO, NAMPT, FBXL20, CARTPT, CBL, CTSB, IGHV5-51, CFP, PAX2, KIR2DL1, BPI, CABIN1, PDLIM7, LEPR, NOD2, GRB2, CTSD,
LBP, RELA, CBS, ITGA5, TAT, TLR1, AGER, TXN, C4A, JAK1, BIRC5, CXCL11, H2AC18, H2AC19, H2AC20, SERPING1, HFE, MMP3, MYB, POU2F3, MLANA, FER, AKR1B1, CYP2B6, CAMP,
GPX3, DCT, LIPC, CTSS, IL21, HDAC9, PLCG1, S100B, GYPA, LAP3, IGH, MGP, GSN, MAPK14, NLRP3, MADCAM1, AOC3, SRY, RAC2, TLR5, CADM1, ITK, BDNF, CDH5, NPM1,
TKT, CD3G, SPTB, KIR3DL1, DCLK3, PER1, DHFR, LGALS3, KEL, PDE4A, AMBP, SPTA1, ICAM2, TBXAS1, PCSK9, CDA, GATA2, C1S, PLCG2, TREM1, IL22, TOP1, LAT, PFKM, HPX,
CMA1, CCL8, IGHV3-9, TLR8, GSTP1, CSH2, NRAS, SLC2A1, MAGEA3, CYP1A1, HLA-DMA, RDH11, KIR3DL2, AIRE, SLC6A4, CA2, CD81, LBR, GNLY, THBS1, CYBA, ABCG2, CSF3R, NGF, CHGA,
HIF1A, NR3C2, CSF1, SAG, NTS, ENO2, DBH, HLA-DRB5, KIR2DL3, AR, LY75, CSH1, IL11, FPR2, CD24, APOC2, HLA-DRB4, PER2, PLEK, MX1, PDGFB, SERPINA4, XIAP, GBA1, RELB,
CREB1, PSMA7, TNFSF4, MBL2, CCL4L1, CALR, RBP4, GPI, TYROBP, ADCY2, PTEN, CHIT1, CD8A, CCL7, LAG3, GHR, PLA2G2A, DCK, PDCD1, KIR2DL2, AHR, OSTC, WAS, HLA-DPB1, CCL4L2,
TERT, RRBP1, TYMS, HRG, RARS1, SIRPA, H3-3B, H3-3A, H3-7, ETV6, FCGR3A, TBXA2R, AHSG, TIMP2, CYP7A1, MTR, HRH2, CTRL, APOBEC3G, PRRC2A, ADRB2, IRF7, CDKN1A, LGALS7, RARA,
PTGDR2, S1PR1, LY96, EVPL, IL6R, IRF3, CD72, MALT1, GRP, MAOB, TRAF6, CSF2RA, CD1B, HCK, IL23A, IAPP, KLRG1, FYB1, BCL10, CD6, LMO2, OLR1, SERPINA7, CD226, FGF1,
AMY2A, HLA-DQB3, RAF1, IFNL3, TSKU, IGHV4-39, RBP3, TNFSF11, EGR1, SERPINA5, CX3CL1, PTAFR, IGLV7-43, TCL1A, FADD, RIGI, XRCC1, TYK2, GJB6, GLS2, DHDH, ABCG1, F13A1, ARG1, P2RX7,
TGFB2, SPI1, CDC42, MEFV, PAH, CYP11B2, PTHLH, CD3D, ALDH2, CDK2, HAND1, ANXA1, SMPD1, NFATC1, AAAS, HMBS, FGR, GAD2, CDR2, CD28, HLA-DQA1, PGK1, ETS1, CDH1, LTB4R,
IL2RG, MAPK3, GNG8, IRS1, MTTP, TNFRSF13C, RORC, G6PC1, CD177, GALT, LOX, APOA4, KMT2A, UGT1A1, MDM2, SFTPD, APCS, NFE2, ANGPT2, CFB, EBF1, TCHH, KLF1, NT5C, APP,
CCL18, CLEC4C, PYGM, TCN2, ANGPT1, GCK, S100A12, RET, PYGL, RB1, CHRFAM7A, DPYD, PYGB, LYVE1, CXCL16, CDK4, CHL1, HMGA2, IGF2, H2AX, CCR8, TPT1, FCER1A, SOS1, HAND2,
BCKDHA, ODC1, BTLA, CR2, TGM4, KLRC2, XRCC6, SLPI, FIP1L1, CCND2, ADSL, MCAM, SLC6A7, PI3, PAPPA, PGM1, SLCO1B1, PRKDC, EXTL3, TPO, TACR1, CCND3, LTBR, C1R, IL12RB1,
SPG7, MMP12, PGR, ARSH, PDE5A, GSTM2, MAOA, CYBB, CS, AFF2, ABCC3, CDKN1B, SPN, DNMT3B, GLA, CD200, INPP5D, PLA2G4A, ADAM17, CD244, LGALS9, CD74, PIDD1, FADS1, CDR1,
MS4A2, CD37, FGF23, CNR1, SREBF1, FUT2, VEGFC, FASN, MMP7, PTPN22, LDHA, FECH, IRF6, OCLN, PROCR, FOLH1, IRAK1, SERPINH1, AZU1, BLNK, IL16, HSP90B1, BCL3, AGTR1, FLNC,
EZR, IL4R, HNF4A, TAPBP, IL12B, ESD, SCD, ALLC, ZHX2, STAT5A, NBPF10, TLR6, PRNP, CFI, BIRC3, IFNGR1, CISH, SLAMF1, PDCD1LG2, SORD, MICB, PTPN6, HSD3B1, CXCR6, IGFBP2,
CARS1, ERCC2, SOCS1, DNM2, TNFSF8, FADS2, MLH1, SDC1, FGD1, EOMES, MYH9, TSHR, CCL25, COL18A1, KLK1, MIR223, SOD3, VIL1, EPCAM, STAT5B, MAEA, GAL, TNFRSF14, IL1R1, LMNA,
ITIH4, TES, EIF2S1, LIPE, CCN2, POU2AF1, ANG, CFTR, CAV1, TYMP, APRT, OPRM1, MIR146A, GLO1, STIM1, LEF1, PPIA, MCM8, LAMP3, TRIAP1, PDPN, F11, CA1, PLOD1, PHB2,
CD14, SEC23B, CYP4V2, ORAI1, MPIG6B, UGT1A6, NANP, TH, CASR, CPN1, SAMHD1, AMH, UROD, TRAF3, HRH1, ANPEP, FCGRT, CTSL, CRKL, AGO2, IRF5, ABCG5, PIK3CG, PDGFRB, PTPA,
PLA2G10, NDUFA5, IDH2, IFNAR2, MYDGF, GLS, SELENOS, IL9, RGMA, SMAD3, PTS, SIRT1, PREB, CTSK, CENPV, YME1L1, USF1, PRKN, HLA-DQB1, GFI1, MUC5B, PROC, MIR21, PTGDR, DUOX1,
KAT5, GPR15, HOXA9, RASGRP1, ABCC2, CCL1, RUNX1T1, CDSN, MTRR, ABCG8, KLHL27, HOXD9, LARS1, GNA11, PNLIP, PER3, ITGAX, GNA15, LIPG, MMUT, RBPJ, SP6, BCL11A, ICOSLG, HAVCR1,
C3AR1, BSG, MAPK1, SMAD2, FGA, XBP1, CPB1, NPPC, CCL24, NOD1, HSD11B2, IKBKB, TMPO, RARRES2, MYO1G, IFI30, CAST, FUT7, CYCS, CD274, MAF, CFD, UTS2, MMP14, PDGFRA,
FBXL15, MSN, CYB5A, SLC4A3, MYLK, PTGER4, CPA6, HBZ, PBX1, PRSS3, CYP2C8, IFNA17, DUOX2, UCP2, MSH2, OTC, BRCA1, IRAK4, SCGB1A1, CBLIF, SREBF2, AQP2, HPSE, CCR4, CTSA,
PDYN, FMR1, CDK6, HTR1A, DNMT1, PGD, FCGR3B, MDH1, PIK3CD, PRDM1, KRT19, HPSE2, CEACAM1, FCER1G, ALOX12, CDAN1, DIABLO, MMP13, FOXP2, RFXANK, A1BG, IFNA21, PHYH, TJP1, PTPN1,
ESR2, PTGES, BST2, FLNA, TCN1, NGFR, FOXO1, FGF21, NFATC2, CYP2A6, C1QBP, FCN2, UGT1A9, AQP4, UNG, IKZF1, TRAF1, CLEC10A, MECOM, CNTN5, TICAM2, RER1, SLC2A2, CCL27, HDC,
ULBP1, FGFR1, HPGDS, SERPINB2, VCL, A2M, MKI67, TNC, HSPA8, UROS, ADO, MDH2, LNPEP, IL33, CD160, GFAP, LIG3, CEBPE, ZBTB16, SERPINB6, CXCL6, TET2, BMP2, GNAS, MN1,
PPT1, TRPV1, STAT2, TAP1, CD200R1, ABCC1, MGAT4C, CD207, ADK, NFKBIB, FGB, SAA2, ULBP2, SLC35B2, IDH1, NOX4, COL1A2, MAPT, MET, SRGN, ACE2, KLF2, PDC, CRLF2, CLEC1B,
UGT1A7, AIFM1, RPS19, GAS6, GSS, IL27RA, P4HB, NCF1, ABCC4, RHAG, PXN, LCA10, ITPA, HBEGF, LATS1, CD53, TERF2, UGT1A8, ADIPOR1, AIF1, IMPDH1, PRSS21, SRSF1, ST8SIA2, GSK3B,
RUNX3, RAB27A, HSPG2, AHCY, G6PC2, HOXB4, IRS2, HSD11B1, FSCN1, APOC1, ARL6IP5, TNFSF18, DPT, UNC13D, FXYD5, CLEC7A, SLC17A5, GLIS2, ARSA, CLC, GHSR, CLEC4M, RAE1, GPANK1, MLLT1,
ADRB1, AQP1, GAA, CLU, GATA1, NRP1, UGT1A5, CHI3L1, SIGLEC10, KCNN4, ATP2C1, APEH, MCF2, CLEC2B, PC, RPS6KB1, AOC2, UCP1, NONO, IRAK3, VKORC1, PDXP, FES, RNASE1, TGFBR2,
HSF4, IGF1R, ACOT1, SPIB, PTER, PDXK, PRODH, LILRB1, GCH1, CD180, GDF15, NDUFAB1, TGM2, UGT1A4, HSPA1A, NAT2, NOX1, MSLN, TNFAIP3, TK1, MFGE8, KLF10, DMD, RAP1B, GLUL,
LY6E, EIF2AK3, BTD, XDH, MX2, NR1H4, ANXA2, RALA, TPI1, PDCL, CLPS, MIR17, LDHB, IRF8, FURIN, FKBP4, OR10A4, HDAC1, LTB, ADIPOR2, CEL, EPHX1, ITGA6, CDK1, SERPINA2,
TYRO3, NFKB1, COL17A1, TPM1, PRB3, LTA4H, OSM, FABP3, HLA-DQA2, IL32, IFNAR1, DMRTA1, HVCN1, UGT1A10, PDS5B, ITGB7, GPT, CES1, HSH2D, ADH1B, PFN1, HTR3A, ATR, EPHX2, CSK,
NFE2L2, CCNB1, SLC22A8, SLC11A1, GP5, UNK, F13B, LTC4S, ALAS2, IRF2, SLC35A2, FGF7, SLC5A8, PFN2, EIF4E, ASS1, HEXA, GRN, JAG1, CILK1, PPARGC1B, ZFPM1, MATK, IL18BP, RDX,
NUP98, SMAD7, SP1, H4C16, NCF1C, BMI1, NPHS1, ID2, DRD2, MERTK, H4C13, F2RL1, PRAME, EIF4EBP1, H4C3, H4C2, H4C1, H4C6, H4C5, H4C4, H4C12, H4C11, H4C9, H4C8, H4C15,
H4C14, FGG, HDAC2, UMOD, LAIR1, ADCYAP1, ANGPTL3, IL31, SPHK1, OGG1, GZMM, FERMT3, IMMT, CLEC3A, PEPD, ERCC1, PLAUR, ADORA2A, PRDX5, CLEC3B, XRCC3, ARHGEF12, PLP1, MMP11, HRH4,
TTPA, MMP10, CDIPT, SHMT1, SLC10A2, NOS1, CCL26, LDHC, NF1, CRHR1, TCF7, MAG, SH2B3, ALAS1, GNB3, MYH11, SDC2, CD1E, TARP, CCL3L1, ATP11A, SMARCA2, TARBP2, KRT83, WAPL,
SPARC, UCP3, EDN3, CARD9, TNFRSF8, TNFRSF13B, IVL, TIMD4, MAPK9, SCX, GAB2, EZH2, DNASE1, UCN, FKBP1A, CDK9, C5, BCL11B, LAMP2, UGT1A3, RIPK1, WDR11, CANX, CREBBP, DLK1,
TRIM21, H2BC7, H2BC4, CALCR, PFN4, BPGM, TMSB4X, KRT18, HECA, CTH, IKBKG, LIG4, ZBTB7B, EBAG9, MGAT5, ECI1, MNX1, DAXX, APAF1, PADI4, TBP, MARS1, DDC, BLK, CYLD,
FOXP1, CXCL3, FABP4, PIM2, LALBA, GRHL1, KL, ATP6V0A2, F11R, KNTC1, IDS, GADD45A, AXL, ENO1, PSMB10, ZNF85, CYP1B1, HADHA, CHD1L, FCN3, KRT20, TSPY3, TSPY10, ISG15, NOTCH2NLA,
ZNF185, EDNRB, ANGPTL4, PON2, GFER, APOD, TRPC6, PRDX2, CMKLR1, PGM3, TPH1, SRI, BHMT, ADORA1, IGHV4-34, NAGA, CCNT1, CD84, IL31RA, ADGRE5, AKAP17A, SLC25A16, STS, ENPP2, ADAM10,
P2RX1, LYL1, NOTCH2, MS4A1, GLP1R, CCKAR, BIRC2, ARHGEF1, PNMA2, DEFA3, YY1, LRP5, IL27, ITGAD, FOLR1, TADA1, FTO, MNT, ELP1, SUMF2, BACH2, XCL1, ITGB1, SOCS2, FDPS,
GALK1, GFI1B, TIRAP, APOM, LRPAP1, IL10RA, NPB, TDO2, STOM, TNFSF14, DHODH, HSPE1, CD99, SLAMF6, CHRNA4, CCL15, FST, BANF1, IFT122, LGALS4, HAS1, MAGEA1, DEFB4A, LCT, NEUROD1,
MECP2, CEACAM6, ALCAM, GPR83, GP2, VIPR1, FTCD, NR1H3, CCNA2, NPC1L1, ICOS, ADRB3, NBPF8, GET1, CASP2, RAPGEF1, JMJD6, LILRP1, NPRL3, MASP2, FBXO17, CYP27B1, SULT1A1, MMP25, CD1A,
SLC3A2, NR1I2, SEMA4D, TNFRSF21, CTCF, FCN1, S1PR3, CDKN2B, JUND, ETV3, SLC11A2, SEM1, TMEM11, CARD11, NLRC4, CLDN5, FPGS, KRT84, MIXL1, CA9, BRCA2, ENTPD1, RFX1, TMEM132D
